Transcription factor: BATF3 (basic leucine zipper ATF-like transcription factor 3)
Species: Homo sapiens
Database: ChEA3 tissue library, muscle
Content: genes co-expressed with the factor in samples of this tissue

Co-expressed genes (300):
PALM3 PTBP1 CPNE8 PRAC2 HOXD11 NDUFB4P11 CD83 DDX21 DLGAP3 ZDHHC18 ELOVL2 PPRC1 CENPO LSM7 TK1 HOXD9 WNT10B CNIH2 RAD51 TRIP13 TNC RAC3 NOLC1 SRSF9 TYMS
SULT4A1 HDAC1 RRM2 CDCA7 TTLL6 HNRNPAB ANP32B TMEM63C GTSE1 SST SLC37A3 TTLL4 SNRPB DHX33 RSPO2 SMARCD1 CNOT9 MIS18A LY6G6D ORC1 HOXD10 NFKB2 TNFAIP3 EVX1 ARSI
U2AF2 ACTB GGT1 PLK1 QSOX2 LRFN5 KHSRP GNG13 PSMG1 MYBL2 RP11-393M18.5 SRSF7 ATAD3B FBXO5 RAB39A PPT1 DNMT1 SNRPA1 WDR4 MCM7 CDCA8 CDCA5 PAICS RAD54L CTBP2
IQGAP2 NCAPH NXT1 OGFRL1 NUS1 TCOF1 ODF2 XPO6 TP53 ELAVL1 NUDT10 MCM6 DEPDC1B GMNN ESPL1 ALG1L13P LMNB2 ST6GALNAC3 GINS2 HNRNPD DCLRE1B FOXM1 NLE1 SNRPF NUP188
CLPSL2 FSD1 AURKB CDC6 POGLUT3 CTPS1 RCC2 PKMYT1 PSRC1 PTMA PRR22 CLDND1 PRAC1 DSCC1 FSCN1 GAR1 DDX39A PHLDB2 POLD1 SERP1 IL1RN NPM1P9 SARM1 NIP7 HNRNPA3
CENPA RECQL4 MELK PCDH17 ACOD1 HMGXB4 RRP1B TICRR SAE1 THOC3 ELOVL5 MTFR2 TOP1MT FBL SMPD4 SPINDOC ERRFI1 ACTG1 CDH24 CTD-2036J7.1 MCM10 HS3ST3B1 NRM RUMY4 RSPO4
LBR PRPF19 GK RUMY2 RGS19 STMN3 PFN1P9 MTCO3P23 KCNK5 RP11-3L10.3 NUP50 PRPF38B DBF4 UBE2S KIF18B EIF4EBP1 GPR84 CAD PROK2 PITPNB C18orf54 JPT2 PLK4 RNASEH2A MTND3P12
SRSF3 NT5DC2 BTG3 CKS2 MTCYBP23 AQP9 DDX31 PMP22 NDC1 H2AZ1 MTND5P32 NFKB1 HOXD12 CKS1B UBE2C CTC-312O10.2 LCN9 BUB3 SLAMF1 RP11-925D8.3 CEP72 RFC4 LITAF DRD4 UTP18
HNRNPA1 SLC2A6 PRPS2 H2AX GCH1 MCMBP ZWINT SKA3 NEIL3 ASPHD1 CHD1L HJURP TEDC2 SEZ6L2 CENPM BIRC5 EIF5A PSMC3IP FUS LPCAT1 NCAPG2 FLT1 PRKCD ENTPD3 SLBP
CDC20 RFC3 NUP85 CDCA4 FANCA FDPSP3 PRPF4 FKBP10 CRISPLD2 ENTR1 GRWD1 KIFC1 SPATA31E1 PIMREG TACC3 HOXA13 PPIH NADK TUBA1B MAD2L1 XBP1 CDC45 ADGRE1 ISG20L2 KIF2C
E2F3 RAD18 AC243790.1 NCAPG NABP1 RCC1 RUMY1 RFC2 DPM2 RAC1 MCM2 EBPL ACAT2 REEP4 EZH2 TIMELESS PPIA PRELID1 NFKBIE ERH UBE2I TPX2 ADAMTS20 LIMD2 ASF1B
SP9 TROAP C9orf40 CDC25A H2AJ CKAP2L SLC25A22 POLE2 NFKBIZ SIGMAR1 ARHGDIA CIP2A PKN3 LMNB1 RP11-486B10.4 GART TMEM97 PIM2 FEN1 POC1A HEATR1 CTC-527H23.1 ILF3 NME1 AEN
